PD129887
Homo sapiens, Probes & Drugs

Targets (4):
- ADORA1 (adenosine A1 receptor): biochemical pActivity 6.9; cellular pActivity 7.75
- ADORA2A (adenosine A2a receptor): biochemical pActivity 7.49
- ADORA2B (adenosine A2b receptor): biochemical pActivity 7.49
- ADORA3 (adenosine A3 receptor): cellular pActivity 8.05
